Transcription factor: ATF1 (activating transcription factor 1)
Species: Homo sapiens
Database: ChEA3 tissue library, prostate
Content: genes co-expressed with the factor in samples of this tissue

Co-expressed genes (300):
PSMC2, FBXO45, CEP20, GPN3, ACTL6A, PET117, PTER, TWF1, CCNT1, LYSMD2, PRELID3B, KANSL2, CYCS, ZW10, CEBPG, PMPCB, ZBTB6, ABRAXAS2, DCLRE1A, BCCIP, WDR36, GTPBP4, PPIL1, COPS3, NOL11,
CENPQ, MRPS35, GDI2, NPM1, EIF2S1, PUS7, BRIX1, CAAP1, TRUB1, ARMC1, PARPBP, TOMM22, SNW1, DPM1, COMMD2, MAK16, MAGOHB, PRIM1, RPAP3, TGDS, ZFP91, DDX50, CIAO2A, RP11-111K18.1, SEPHS1,
RAD51AP1, TIPIN, DLAT, B3GLCT, TRIAP1, DIMT1, MIS12, HSPA14, IPO7, SPRTN, ARPP19, TSR1, CCT6A, TSFM, EPRS1, TAF9, CKAP2, LARP4, PPA1, HAUS6, ZFP1, AGPAT5, TFB2M, ZNF92, ECT2,
GON7, C1QBP, ABCB7, PDCD10, SET, GRPEL2, AIMP2, VBP1, TOMM5, DBF4, BAG5, PPAT, PBK, TRMT10C, YEATS4, NUP88, XPOT, DBR1, HMMR, MRPL39, CDC23, DCUN1D5, DUS4L, LRR1, SMIM30,
IPO5, MRPL45, UTP15, DHX40, SMIM13, TBK1, SLBP, DCTN6, PDSS1, POLE3, NUFIP1, PSMA4, PUS3, THAP5, MAPK6, SUCLA2, POT1, CBX3, DDX21, AFG2B, BBS10, TEX30, SDHD, MRPL51, CNOT7,
PSMG1, DCK, TMEM106C, GTF2A2, CPSF3, KNSTRN, TAF5, SPDL1, UTP18, NUP205, FIGNL1, RFK, ISCA1, MCMBP, TIMM9, LDHB, WDR43, BTBD1, DNAJC25, RMI1, PRMT3, SENP1, YARS2, MRPL58, GHITM,
SSBP1, TRMT5, MFAP1, HNRNPF, SBDSP1, ENOPH1, MRPL50, TTK, DLD, CDC123, POLR3F, SCML2, ASNSD1, PDCD2L, CUL1, NIPA2, MRS2, MRPS22, RACGAP1, NOLC1, NUSAP1, GGH, STYX, GTF2H3, EIF2A,
DNAAF2, EIF1AX, GCSH, RSL24D1, NIP7, RP11-564D11.3, CDCA2, MRPS30, CACYBP, THAP10, NEK2, CENPH, MTNAP1, TOPBP1, NUDCD1, GPR180, GRPEL1, IARS1, DSCC1, MASTL, ATL3, CCNA2, CBFB, COX10, ILF2,
DNAJA2, LIN9, MRPL47, SMG8, THAP1, LEO1, SDHAF3, SRP54, COPS2, EIF3M, KARS1, PEX12, DEPDC1B, SDE2, RARS1, MAD2L1, AASDHPPT, CPSF2, RNF6, RFC3, CYP51A1, NUDT21, COIL, NARS1, TRMT10A,
OPA1, PSMD12, CCT8, ABCF2, POLR3B, RHOT1, DCPH1, ETF1, RPL26L1, RINT1, TEFM, CISD2, CSTF3, GCH1, MTHFD2, HSDL2, RHNO1, HBS1L, COQ3, ORC5, ZBTB14, NDUFAB1, NSL1, CCDC77, POMP,
CISD1, BUB1B, PPP2CA, GPAM, AFG3L2, MRPL16, NLN, ATP5F1C, KIAA1586, CCNB2, HEATR1, ISOC1, PMS2P1, MTFR1, TAF4B, ALG5, RFC4, PIGW, RIOK2, CARNMT1, GOT1, TIFA, SMIM15, TMEM209, MTMR6,
NACA, PSPH, PPP6C, PPIA, UBE2T, RPL6, EEF1E1, SOCS4, TARS1, DEPDC1, TFRC, CHCHD3, TRIM59, MOSPD1, UBE2V2, MED21, MRPL3, GFM2, KBTBD7, CKS2, SRPK1, ABITRAM, EIF2S2, ASB7, NUF2
